Organism: Homo sapiens
Source: Enrichr library Cancer Cell Line Encyclopedia
Set type: genes highly expressed in a cancer cell line relative to other lines
Resource: https://portals.broadinstitute.org/ccle/home

Genes (121):
- ABCB1 (ATP binding cassette subfamily B member 1)
- ABHD12B (abhydrolase domain containing 12B)
- ACOT11 (acyl-CoA thioesterase 11)
- ADH1C (alcohol dehydrogenase 1C (class I), gamma polypeptide)
- ADH6 (alcohol dehydrogenase 6 (class V))
- AGR3 (anterior gradient 3, protein disulphide isomerase family member)
- AIFM3 (AIF family member 3)
- AKAP7 (A-kinase anchoring protein 7)
- ANKRD40CL (ANKRD40 C-terminal like)
- ANKS4B (ankyrin repeat and sterile alpha motif domain containing 4B)
- AOC1 (amine oxidase copper containing 1)
- APOBR (apolipoprotein B receptor)
- ARHGAP44 (Rho GTPase activating protein 44)
- ART3 (ADP-ribosyltransferase 3 (inactive))
- ASCL2 (achaete-scute family bHLH transcription factor 2)
- ATP10B (ATPase phospholipid transporting 10B (putative))
- C2orf72 (chromosome 2 open reading frame 72)
- C9orf152 (chromosome 9 open reading frame 152)
- CALML4 (calmodulin like 4)
- CAPN9 (calpain 9)
- CASP5 (caspase 5)
- CATSPERB (catsper channel auxiliary subunit beta)
- CBLIF (cobalamin binding intrinsic factor)
- CDH17 (cadherin 17)
- CDHR1 (cadherin related family member 1)
- CDX1 (caudal type homeobox 1)
- CDX2 (caudal type homeobox 2)
- CES3 (carboxylesterase 3)
- CFAP92 (cilia and flagella associated protein 92 (putative))
- CFTR (CF transmembrane conductance regulator)
- CLRN3 (clarin 3)
- CYP4X1 (cytochrome P450 family 4 subfamily X member 1)
- EOMES (eomesodermin)
- ERN2 (endoplasmic reticulum to nucleus signaling 2)
- FABP1 (fatty acid binding protein 1)
- FAM3D (FAM3 metabolism regulating signaling molecule D)
- FCAMR (Fc alpha and mu receptor)
- FFAR4 (free fatty acid receptor 4)
- FHIP1B (FHF complex subunit HOOK interacting protein 1B)
- FUT3 (fucosyltransferase 3 (Lewis blood group))
- GGT6 (gamma-glutamyltransferase 6)
- GOLIM4 (golgi integral membrane protein 4)
- GPA33 (glycoprotein A33)
- GPR15LG (G protein-coupled receptor 15 ligand)
- GPR35 (G protein-coupled receptor 35)
- HEPH (hephaestin)
- HOXA13 (homeobox A13)
- HSD11B2 (hydroxysteroid 11-beta dehydrogenase 2)
- IHH (Indian hedgehog signaling molecule)
- IL33 (interleukin 33)
- ISX (intestine specific homeobox)
- IYD (iodotyrosine deiodinase)
- KCNV1 (potassium voltage-gated channel modifier subfamily V member 1)
- LEFTY1 (left-right determination factor 1)
- LGALS4 (galectin 4)
- LOC100289255
- LOC100505644
- LOC100505989
- LOC100506125
- LOC100506380
- LOC100506591
- LOC200772
- LOC400643
- LRATD1 (LRAT domain containing 1)
- LRRC19 (leucine rich repeat containing 19)
- LRRC31 (leucine rich repeat containing 31)
- LRRC66 (leucine rich repeat containing 66)
- LRRC75A (leucine rich repeat containing 75A)
- LY6G6D (lymphocyte antigen 6 family member G6D)
- MEP1A (meprin A subunit alpha)
- MLEC (malectin)
- MOGAT2 (monoacylglycerol O-acyltransferase 2)
- MT1G (metallothionein 1G)
- MT1M (metallothionein 1M)
- MTA2 (metastasis associated 1 family member 2)
- MUC13 (mucin 13, cell surface associated)
- MUC3A (mucin 3A, cell surface associated)
- MYO1A (myosin IA)
- NAT2 (N-acetyltransferase 2)
- NOX1 (NADPH oxidase 1)
- NR1I2 (nuclear receptor subfamily 1 group I member 2)
- NXPE1 (neurexophilin and PC-esterase domain family member 1)
- NXPE4 (neurexophilin and PC-esterase domain family member 4)
- PFKFB2 (6-phosphofructo-2-kinase/fructose-2,6-biphosphatase 2)
- PHGR1 (proline, histidine and glycine rich 1)
- PLA2G2A (phospholipase A2 group IIA)
- POF1B (POF1B actin binding protein)
- PPP1R1B (protein phosphatase 1 regulatory inhibitor subunit 1B)
- PTGDR (prostaglandin D2 receptor)
- PTPRO (protein tyrosine phosphatase receptor type O)
- RASL11A (RAS like family 11 member A)
- REPS2 (RALBP1 associated Eps domain containing 2)
- RFX6 (regulatory factor X6)
- RGS11 (regulator of G protein signaling 11)
- RIPK3 (receptor interacting serine/threonine kinase 3)
- RUBCNL (rubicon like autophagy enhancer)
- SACK1E (scaffolding CK1 anchoring protein E)
- SAMD13 (sterile alpha motif domain containing 13)
- SAMD5 (sterile alpha motif domain containing 5)
- SEMA4G (semaphorin 4G)
- SI (sucrase-isomaltase)
- SLC28A2 (solute carrier family 28 member 2)
- SLC44A4 (solute carrier family 44 member 4)
- SLC5A1 (solute carrier family 5 member 1)
- SLC67A2 (solute carrier family 67 member 2)
- SLC9A2 (solute carrier family 9 member A2)
- SMPDL3B (sphingomyelin phosphodiesterase acid like 3B)
- SP8 (Sp8 transcription factor)
- ST6GALNAC1 (ST6 N-acetylgalactosaminide alpha-2,6-sialyltransferase 1)
- SULT1B1 (sulfotransferase family 1B member 1)
- TLN2 (talin 2)
- TMEM63A (transmembrane protein 63A)
- TNFRSF11A (TNF receptor superfamily member 11a)
- TRABD2A (TraB domain containing 2A)
- TTPA (alpha tocopherol transfer protein)
- UGT2B15 (UDP glucuronosyltransferase family 2 member B15)
- USH1C (USH1 protein network component harmonin)
- UTS2 (urotensin 2)
- VIL1 (villin 1)
- ZDHHC3 (zDHHC palmitoyltransferase 3)
- ZNF575 (zinc finger protein 575)

Gene list: SNUC4 LARGE INTESTINE
